Organism: Homo sapiens
Source: PTMsigDB
Category: kinase substrate sites curated by PhosphoSitePlus

Substrates and sites (2):
- PDHA2 (pyruvate dehydrogenase E1 subunit alpha 2): S298; S291; S230
- PDHA1 (pyruvate dehydrogenase E1 subunit alpha 1): S300; S293; S232

Kinase: PDHK1/PDK1
